# 1321N1

Organism: Homo sapiens
Source: Harmonizome dataset CCLE Cell Line Gene Expression Profiles
Set type: cell line
Association: gene-cell line associations by differential expression of gene across cell lines
Measurement: gene expression by microarray

Human astrocytoma cell line. (BRENDA Tissue and Enzyme Source Ontology, BTO_0003605)

High expression (228):
PCDH10, LINC00226, SPANXA2-OT1, SYCN, WDR83OS, C19orf53, ALX1, PRR16, TRIR, CSNK1G3, WDR83, STX10, ZNF625, GET3, CFH, FITM2, DDX27, RNASEH2A, MTFR1L, MRI1, CCDC190, RPL10L, LOC100505718, LOC645188, SS18,
SLC35H1, ZNF883, GADD45GIP1, CSE1L, BCHE, CLEC3B, DPM1, EXOSC3, ZNF788P, KCNH1, LMNB1, LBP, FOXR2, NFIX, IMPACT, DYNC1H1, LOC100506272, SNX21, CFHR2, DUSP19, KCNG1, DHPS, ZNF208, RNF20, CRIPT,
ETV2, SLC5A12, RNF25, FGF5, SH3BGRL3, FBXW9, LNPEP, ERBB4, ZNF700, NPFFR2, IFT56, PAGE1, HOXD4, ULBP1, ZNF564, TTC1, MORN2, MEP1B, C1QTNF2, ZNF440, GEMIN6, GNAI3, FBXO36, DOK1, ZNF81,
ZNF283, NAA11, TIMP4, ZNF593, ZNF829, ZNF490, C1orf94, TNPO2, BROX, ASAP3, THOC5, INVS, TOR1B, CCDC102B, LRFN3, FBXW2, ZNF582, ZNF441, KHK, ELMO2, MOCS3, COPRS, STAU1, TP73, POFUT4,
C1orf174, RASSF9, PHAX, CARD18, ZNF506, FABP3, ZNF229, CEP120, WIZ, DPYD, MRPL53, DTWD2, ZWILCH, MYRIP, SLCO1B1, SLITRK1, EHBP1, ZNF521, ZNF439, ESRG, ROS1, GAGE1, NKIRAS1, DDOST, GPN1,
ZNF442, SLC25A21, THG1L, NRAS, ZNF493, FBXL18, PPP4R3C, ZNF804A, MIR99AHG, PID1, LOC442028, TTPAL, ELOA, NTMT1, RNF17, MIR4500HG, METTL3, COPG2, CAMK2N2, NPHP1, H1-5, AK1, TEX36, PCYT1B, ZNF709,
RSPO2, HTRA2, SRFBP1, RSRC1, ZNF136, SNX2, CSMD3, METTL6, ZNF85, WRAP73, ZNF675, PNRC2, ZNF823, DCLK2, C3orf18, TRAPPC8, PAQR5, H1-4, MAMSTR, MYOM3, HARS2, RNF114, TMEM50A, GABRB1, YJU2B,
PRPF4, ZNF257, CENPA, ZBTB40, DUSP11, TRAV12-3, CH25H, ZNF677, CDKL1, SUPT16H, SYDE1, GRIA1, CD2BP2, HDX, MNS1, LOC100506834, LRTM1, TPRKB, COX7B2, HOXC5, PDE1A, F2RL2, IL26, GALNT16, ZNF598,
SRP19, ZNF570, DEMA1, HSD17B4, ZNF470, PCBD2, NTAN1, LOC284561, DYRK3, FTSJ3, GGT5, MFAP4, ERVK13-1, CFAP46, LINC00242, COMMD10, TSR3, ARHGAP28, CLHC1, DDAH2, DPM2, MAGEA11, H4C3, LAPTM4A, PPIL3,
RNH1, MAMDC4, ZNF891

Low expression (221):
TMCO6, NSUN5, ATP5MC3, KCNQ1OT1, WDR81, GOPC, CELF4, ARFGEF1, C19orf81, APOBR, FAM53A, SLC6A14, MRPL45, HS6ST3, FIGNL1, NPEPPS, MNMIP1, HSD17B12, PAN3, FMO9P, HJV, EBP, TTPA, BMP8B, LINC00475,
HUNK, CHRNB4, ZNF713, ARHGEF19, MBL1P, PLAA, DEFA5, LOC401463, DEFB121, TBX15, FMO5, DUOXA2, RASAL3, XIAP, FCAMR, DCBLD1, ERICH3, TPTE2P6, TGIF2, TMEM168, HYLS1, RNASE2CP, GSC2, SLC27A6, SARDH,
ZNF32-AS3, CYSTM1, PRORSD1P, SLCO4C1, PSMD5, SLX4IP, CD19, TMEM216, ATP8B3, MYO1A, IL4I1, ENOX2, ZNF233, ADGB, TRIM63, CACNA1D, SELE, NUFIP2, ZNF271P, TMEM167A, AMELX, BAIAP2L2, PTPN4, RAB4A, PCF11,
ATP11A, TSPYL3, GLRA3, IFT74, CAMP, HS3ST5, PLCL1, POU4F2, RBM38, CCDC61, ADAMTS9, MNDA, UMODL1, ERCC2, LOC100506388, PTPRC, OSM, GGACT, PATL2, LYN, SOX14, WFDC13, MSI1, LOC100506236, KCNH6,
ACTL10, PYHIN1, TRBV25-1, VNN3P, RAB37, EML2, ZBED1, MARCO, MKNK1, NDUFA1, FTH1, SPHAR, GJD4, TECTA, HSD17B8, NKRF, CST1, ZBTB33, OSBPL2, TRAF3, TNP2, TSPAN6, ZNF24, LOC100505515, MLH3,
CES4A, KCNQ4, PPIA, MAP3K1, PARP8, OSBP, EPB42, DCDC1, FOCAD, CPNE7, PRRT3, NKAP, RBM41, TNFSF9, HGFAC, LOC440117, RTL10, C18ORF21, SUSD6, SNX32, CACNA2D2, DNPH1, OTOGL, CFI, NIPAL4,
MARCHF11, MARK2, DGCR8, IL36B, SHCBP1L, SIGLEC8, CPLX1, RIPPLY3, EBI3, GPBP1, RAB11FIP1, ZNF300P1, ALG5, PIK3C2G, OPA1, PHF11, DIP2B, MINDY2, CAAP1, SLC68A1, ADCK1, APOL4, CNGB1, GPI, MPPED1,
PWWP2B, OR3A1, MAPK15, EMC10, IL20RA, LOC100507534, SCGN, AKAP14, LRRN3, IGLV3-25, CPAMD8, SUFU, LINC00851, VPS36, TNFRSF10C, TRAV39, ATP2A2, MCPH1, GLA, SAP18, FOXJ1, SOX1, CIPC, PLA2G2A, ENPP3,
SPATA2L, FOXB1, TSPYL6, SACK1E, SLCO1A2, HOXB4, PSG1, RIOX1, ALOX5, WNT5B, ZG16, PEG3-AS1, LACC1, ZNF695, RAG1, MTMR1, SSPOP, GALT, FRMD7, CDC50B, SH2D1B
